Set: VEGFR -> STAT Signaling
Species: Homo sapiens
Database: Enrichr library Elsevier Pathway Collection
Set type: genes taking part in a curated pathway
Resource: http://www.transgene.ru/disease-pathways/

Genes (11):
- PTK2 (protein tyrosine kinase 2)
- VEGFD (vascular endothelial growth factor D)
- KDR (kinase insert domain receptor)
- SRC (SRC proto-oncogene, non-receptor tyrosine kinase)
- VEGFA (vascular endothelial growth factor A)
- COL18A1 (collagen type XVIII alpha 1 chain)
- STAT6 (signal transducer and activator of transcription 6)
- STAT3 (signal transducer and activator of transcription 3)
- TYK2 (tyrosine kinase 2)
- STAT1 (signal transducer and activator of transcription 1)
- VEGFC (vascular endothelial growth factor C)
